# UTP-C complex (GO:0034456)

Organism: Homo sapiens
Source: miEAA, GO Annotations indirect mature

microRNAs (93):
- hsa-let-7b-5p
- hsa-miR-1203
- hsa-miR-1226-5p
- hsa-miR-1237-5p
- hsa-miR-125b-5p
- hsa-miR-1273h-5p
- hsa-miR-1289
- hsa-miR-129-5p
- hsa-miR-143-3p
- hsa-miR-149-3p
- hsa-miR-149-5p
- hsa-miR-18a-3p
- hsa-miR-193b-3p
- hsa-miR-2278
- hsa-miR-2392
- hsa-miR-3064-5p
- hsa-miR-30b-3p
- hsa-miR-3119
- hsa-miR-3126-5p
- hsa-miR-3140-3p
- hsa-miR-3145-3p
- hsa-miR-3158-3p
- hsa-miR-3180-5p
- hsa-miR-3192-5p
- hsa-miR-3198
- hsa-miR-3199
- hsa-miR-331-3p
- hsa-miR-33a-5p
- hsa-miR-33b-5p
- hsa-miR-365a-5p
- hsa-miR-365b-5p
- hsa-miR-3680-3p
- hsa-miR-3689a-3p
- hsa-miR-3689b-3p
- hsa-miR-3689c
- hsa-miR-4274
- hsa-miR-4294
- hsa-miR-4309
- hsa-miR-4438
- hsa-miR-4488
- hsa-miR-450b-5p
- hsa-miR-4510
- hsa-miR-4534
- hsa-miR-455-3p
- hsa-miR-4668-5p
- hsa-miR-4697-5p
- hsa-miR-4708-5p
- hsa-miR-4722-3p
- hsa-miR-4728-5p
- hsa-miR-4770
- hsa-miR-4794
- hsa-miR-483-3p
- hsa-miR-5006-5p
- hsa-miR-507
- hsa-miR-520a-5p
- hsa-miR-525-5p
- hsa-miR-557
- hsa-miR-5584-5p
- hsa-miR-6088
- hsa-miR-6124
- hsa-miR-6127
- hsa-miR-6129
- hsa-miR-6130
- hsa-miR-6133
- hsa-miR-6501-3p
- hsa-miR-6504-3p
- hsa-miR-6504-5p
- hsa-miR-6514-5p
- hsa-miR-664a-5p
- hsa-miR-6721-5p
- hsa-miR-6727-3p
- hsa-miR-6734-5p
- hsa-miR-6747-3p
- hsa-miR-6779-5p
- hsa-miR-6780a-5p
- hsa-miR-6785-5p
- hsa-miR-6799-5p
- hsa-miR-6807-5p
- hsa-miR-6822-3p
- hsa-miR-6828-5p
- hsa-miR-6834-5p
- hsa-miR-6846-5p
- hsa-miR-6848-5p
- hsa-miR-6875-5p
- hsa-miR-6883-5p
- hsa-miR-7106-5p
- hsa-miR-7151-3p
- hsa-miR-760
- hsa-miR-8052
- hsa-miR-8055
- hsa-miR-8057
- hsa-miR-8082
- hsa-miR-941
